Organism: Canis lupus familiaris
Source: Gene Ontology annotations
Aspect: biological process
Evidence codes: IEA electronic annotation

Genes annotated directly: involved in, IEA (7):
ITIH1, ITIH2, ITIH3, ITIH4, ITIH5, LOC102154212, TNFAIP6

Further genes annotated to more specific terms (18):
HMMR, HYAL6, STAB2, TGFB1, GUSB, HAS2, LYVE1, SPAM1, HAS1, HAS3, IL1B, HEXA, ABCC5, HEXB, HYAL4, SLC9A1, HYAL1, CEMIP2

GO term: hyaluronan metabolic process
The chemical reactions and pathways involving hyaluronan, the naturally occurring anionic form of hyaluronic acid. Hyaluronan is a type of non-sulfated glycosaminoglycan composed of the repeating disaccharide unit beta(1,4)-D-glucuronic acid-beta(1,3)-N-acetyl-D-glucosamine.
Identifier: GO:0030212
Synonyms: hyaluronan metabolism
Parent terms: is a glycosaminoglycan metabolic process
Child terms with annotated genes: hyaluronan biosynthetic process (5); hyaluronan catabolic process (13)
